Organism: Homo sapiens
Source: Gene Ontology annotations
Aspect: cellular component
Evidence codes: ISS sequence or structural similarity

Genes annotated directly (1):
- KIAA1210 (KIAA1210): colocalizes with, ISS

GO term: basal ectoplasmic specialization
Testis-specific junction between mature Sertoli cells involved in establishing the blood-testis barrier of the Sertoli cell.
Identifier: GO:0061832
Synonyms: basal ES
Parent terms: is a cell-cell junction
